Somatostatin (SST)
Therapeutic Target Database, successful target

Gene: SST
Synonyms: Somatostatin-28; Somatostatin-14; SST; Growth hormone release-inhibiting factor
Class: Somatostatin cortistatin
Function: Somatostatin inhibits the release of somatotropin.

Drugs by highest clinical status
Approved: Cysteamine (binder)
